Organism: Gallus gallus
Source: Gene Ontology annotations
Aspect: molecular function
Evidence codes: IBA biological aspect of ancestor; IEA electronic annotation

Genes annotated directly (1):
- P2RX1 (purinergic receptor P2X 1): enables, IEA

Genes annotated directly: enables, IEA; IBA (6):
- P2RX4 (purinergic receptor P2X 4)
- P2RX7 (purinergic receptor P2X 7)
- P2RX5 (purinergic receptor P2X 5)
- P2RX3 (purinergic receptor P2X 3)
- P2RX6 (purinergic receptor P2X 6)
- P2RX2 (purinergic receptor P2X 2)

GO term: extracellularly ATP-gated monoatomic cation channel activity
Enables the transmembrane transfer of a monoatomic cation by a channel that opens when ATP is bound by the channel complex or one of its constituent parts on the extracellular side of the plasma membrane.
Identifier: GO:0004931
Parent terms: is a excitatory extracellular ligand-gated monoatomic ion channel activity; is a ATP-gated ion channel activity; is a ligand-gated monoatomic cation channel activity
